Gene list: Abnormality Of The Hip Bone
Species: Homo sapiens
Database: Harmonizome dataset DisGeNET Gene-Disease Associations
Description: An abnormality of the hip bone. (Human Phenotype Ontology, HP_0003272)
Link: https://www.disgenet.org/browser/0/1/0/C4021735
Set type: disease
Association: gene-disease associations curated from genetic association studies
Measurement: genetic association by data aggregation from genome-wide association and other genetic association studies

Genes (39):
- TPM2 (tropomyosin 2)
- TNNI2 (troponin I2, fast skeletal type)
- RETREG1 (reticulophagy regulator 1)
- ERGIC1 (endoplasmic reticulum-golgi intermediate compartment 1)
- SHOX (SHOX homeobox)
- SMARCA4 (SWI/SNF related BAF chromatin remodeling complex subunit ATPase 4)
- GLE1 (GLE1 RNA export mediator)
- DPF2 (double PHD fingers 2)
- SMARCC2 (SWI/SNF related BAF chromatin remodeling complex subunit C2)
- GUSB (glucuronidase beta)
- SCN9A (sodium voltage-gated channel alpha subunit 9)
- VPS13B (vacuolar protein sorting 13 homolog B)
- ARID2 (AT-rich interaction domain 2)
- ROR2 (ROR family WNT receptor 2)
- TNNT3 (troponin T3, fast skeletal type)
- SMARCE1 (SWI/SNF related BAF chromatin remodeling complex subunit E1)
- COMP (cartilage oligomeric matrix protein)
- CCDC22 (CCC complex scaffolding subunit CCDC22)
- KIF1A (kinesin family member 1A)
- SOX4 (SRY-box transcription factor 4)
- TMEM94 (transmembrane protein 94)
- SMARCB1 (SWI/SNF related BAF chromatin remodeling complex subunit B1)
- ARID1A (AT-rich interaction domain 1A)
- NXN (nucleoredoxin)
- ARX (aristaless related homeobox)
- GDF5 (growth differentiation factor 5)
- WASHC5 (WASH complex subunit 5)
- ARID1B (AT-rich interaction domain 1B)
- BMPR1B (bone morphogenetic protein receptor type 1B)
- PEPD (peptidase D)
- SOX11 (SRY-box transcription factor 11)
- CCN6 (cellular communication network factor 6)
- MYH3 (myosin heavy chain 3)
- PLOD1 (procollagen-lysine,2-oxoglutarate 5-dioxygenase 1)
- NALCN (sodium leak channel, non-selective)
- WNK1 (WNK lysine deficient protein kinase 1)
- MYBPC1 (myosin binding protein C1)
- PHF6 (PHD finger protein 6)
- VDR (vitamin D receptor)
